Organism: Rattus norvegicus
Source: Gene Ontology annotations
Aspect: biological process
Evidence codes: IEA electronic annotation; IMP mutant phenotype; ISO sequence orthology; ISS sequence or structural similarity

Genes annotated directly (6):
- Mir30c1 (microRNA 30c-1): acts upstream of, ISO
- Mir30c2 (microRNA 30c-2): acts upstream of, ISO
- Nr1h4 (nuclear receptor subfamily 1, group H, member 4): involved in, IMP PMID:29148806
- Sik1 (salt-inducible kinase 1): involved in, ISS; IEA; ISO
- Sirt1 (sirtuin 1): involved in, ISO
- Tmx1 (thioredoxin-related transmembrane protein 1): involved in, IEA; ISO

GO term: negative regulation of triglyceride biosynthetic process
Any process that decreases the rate, frequency, or extent of triglyceride biosynthesis. Triglyceride biosynthesis is the collection of chemical reactions and pathways resulting in the formation of triglyceride, any triester of glycerol.
Identifier: GO:0010868
Synonyms: negative regulation of triacylglycerol biosynthetic process
Parent terms: is a regulation of triglyceride biosynthetic process; is a negative regulation of lipid biosynthetic process; is a negative regulation of triglyceride metabolic process
Regulates: negatively regulates triglyceride biosynthetic process
